BLZF1 (Homo sapiens): relations recorded in curated interaction databases

BLZF1 interacts with ACBD3 (IntAct) [PMID 23572552]; AKAP9 (IntAct/BioGRID) [PMID 25416956, 31515488]; AMOTL2 (IntAct/BioGRID) [PMID 25416956]; ANKS1A (BioGRID) [PMID 32296183]; AQP1 (IntAct/BioGRID) [PMID 32296183]; ASXL1 (BioGRID) [PMID 32683582]; B2M (IntAct) [PMID 20064372]; BAG3 (IntAct) [PMID 32296183]; BAG4 (IntAct/BioGRID) [PMID 32296183]; BANP (IntAct/BioGRID) [PMID 26871637]; BCL6 (IntAct/BioGRID) [PMID 25416956, 32814053]; BET1 (IntAct/BioGRID) [PMID 29568061]; BEX2 (IntAct/BioGRID) [PMID 25416956, 32296183]; BTN2A1 (IntAct/BioGRID) [PMID 26186194, 28514442, 33961781]; CARD9 (IntAct/BioGRID) [PMID 25416956]; CCDC120 (IntAct/BioGRID) [PMID 32296183]; CCDC33 (BioGRID) [PMID 25416956]; CCNH (IntAct/BioGRID) [PMID 32296183]; CDC20B (IntAct) [PMID 32296183]; CDC37 (IntAct/BioGRID) [PMID 32296183]; CDK18 (IntAct/BioGRID) [PMID 32296183]; CFAP206 (IntAct/BioGRID) [PMID 32296183]; CFTR (IntAct) [PMID 36012204]; CHCHD3 (IntAct/BioGRID) [PMID 25416956, 32296183]; CINP (IntAct/BioGRID) [PMID 25416956, 31515488, 32296183].
BLZF1 interacts with CKS2 (IntAct/BioGRID) [PMID 21516116]; CLCNKA (IntAct) [PMID 32296183]; CTLA4 (BioGRID) [PMID 33961781]; CTNNA3 (IntAct/BioGRID) [PMID 28514442, 32296183, 33961781]; DNMT3L (BioGRID) [PMID 24952347]; EIF2S1 (HPRD) [PMID 11739746]; EIF2S2 (HPRD) [PMID 11739746]; ENKD1 (IntAct/BioGRID) [PMID 32296183]; EPHB6 (IntAct) [PMID 32296183]; ERCC3 (IntAct/BioGRID) [PMID 32296183]; EWSR1 (IntAct/BioGRID) [PMID 20211142]; EXOC8 (IntAct/BioGRID) [PMID 32296183]; FAM124B (IntAct/BioGRID) [PMID 32296183]; FAM90A1 (IntAct/BioGRID) [PMID 32296183]; FBF1 (IntAct/BioGRID) [PMID 25416956]; FGFR3 (IntAct) [PMID 32814053]; FHL2 (IntAct/BioGRID) [PMID 25416956, 32296183]; FLRT1 (IntAct/BioGRID) [PMID 28514442, 33961781]; FRMD6 (IntAct/BioGRID) [PMID 25416956]; FRS3 (IntAct/BioGRID) [PMID 32296183]; GEM (IntAct/BioGRID) [PMID 25416956, 32296183]; GORASP1 (IntAct/BioGRID) [PMID 28514442, 33961781]; GORASP2 (IntAct/BioGRID/HPRD) [PMID 11739401, 11739402, 21988832, 28514442, 33961781, 35271311]; GRIN2C (IntAct) [PMID 32814053]; GSN (IntAct) [PMID 32814053].
BLZF1 interacts with HCLS1 (IntAct/BioGRID) [PMID 20211142]; HDAC4 (IntAct/BioGRID) [PMID 32296183]; HNF4A (BIND) [PMID 14988562]; HOXA1 (IntAct/BioGRID) [PMID 25416956, 32296183]; HOXC8 (IntAct/BioGRID) [PMID 32296183]; HRAS (IntAct) [PMID 30194290, 32814053]; IGFN1 (IntAct/BioGRID) [PMID 32296183]; IKZF3 (IntAct/BioGRID) [PMID 32296183]; IL16 (IntAct/BioGRID) [PMID 32296183]; ILF3 (HPRD) [PMID 11739746]; INO80B (IntAct) [PMID 32296183]; IQUB (IntAct/BioGRID) [PMID 25416956, 32296183]; KANK2 (IntAct/BioGRID) [PMID 32296183]; KAT5 (IntAct/BioGRID) [PMID 32296183]; KCNK3 (IntAct) [PMID 36012204]; KCTD9 (IntAct/BioGRID) [PMID 32296183]; KDM1A (IntAct/BioGRID) [PMID 23455924]; KIF9 (IntAct/BioGRID) [PMID 32296183]; KLHL38 (IntAct/BioGRID) [PMID 25416956, 32296183]; KRAS (IntAct/BioGRID) [PMID 30194290]; KRT31 (BioGRID) [PMID 33961781]; KRT32 (BioGRID) [PMID 33961781]; LGALS14 (IntAct/BioGRID) [PMID 32296183]; LMO1 (IntAct/BioGRID) [PMID 25416956, 31515488, 32296183]; LMO2 (IntAct/BioGRID) [PMID 25416956].
BLZF1 interacts with LMO3 (IntAct/BioGRID) [PMID 32296183]; LNX1 (IntAct/BioGRID) [PMID 32296183]; LTBR (IntAct/BioGRID) [PMID 26186194, 28514442, 33961781]; MAX (BIND) [PMID 12808131]; MFAP1 (IntAct) [PMID 32296183]; MID2 (IntAct/BioGRID) [PMID 32296183]; MISP (IntAct/BioGRID) [PMID 32296183]; MKRN3 (IntAct/BioGRID) [PMID 32296183]; MORN3 (IntAct) [PMID 32296183]; MYC (BIND) [PMID 12808131]; NDEL1 (IntAct) [PMID 32296183]; NRAS (IntAct/BioGRID) [PMID 30194290]; NTAQ1 (IntAct/BioGRID) [PMID 32296183]; OAZ3 (IntAct/BioGRID) [PMID 25416956, 31515488]; PCDHB12 (IntAct/BioGRID) [PMID 32296183]; PF4 (BioGRID) [PMID 33961781]; PIK3R3 (IntAct/BioGRID) [PMID 32296183]; PKN1 (IntAct/BioGRID) [PMID 32296183]; POLR1C (IntAct/BioGRID) [PMID 32296183]; PRKAB2 (IntAct/BioGRID) [PMID 24722188, 25416956, 31515488, 32296183]; PRKDC (HPRD) [PMID 11739746]; PRMT6 (IntAct/BioGRID) [PMID 23455924]; PRPF18 (IntAct/BioGRID) [PMID 32296183]; PSMA1 (IntAct/BioGRID) [PMID 25416956]; PTPN11 (IntAct/BioGRID) [PMID 27229929].
BLZF1 interacts with RAB2A (IntAct/BioGRID/HPRD) [PMID 11739401, 25416956, 31515488, 32296183]; RAB2B (IntAct/BioGRID) [PMID 25416956, 32296183]; RAB39A (IntAct/BioGRID) [PMID 25416956, 32296183]; RANBP3 (IntAct/BioGRID) [PMID 25416956, 31515488]; RFC5 (IntAct) [PMID 32296183]; RHOG (BioGRID) [PMID 31871319]; RHOJ (IntAct/BioGRID) [PMID 25416956]; RNF146 (BioGRID) [PMID 21478859]; SCNM1 (IntAct/BioGRID) [PMID 25416956, 32296183]; SMAD3 (IntAct/BioGRID) [PMID 25416956, 25910212, 32296183]; SMARCB1 (IntAct/BioGRID) [PMID 27229929]; SNX3 (BioGRID) [PMID 33961781]; SPG11 (IntAct); SPRED1 (IntAct/BioGRID) [PMID 32296183]; SRA1 (BioGRID) [PMID 20398657]; SSX2 (IntAct/BioGRID) [PMID 25416956]; SSX2B (IntAct/BioGRID) [PMID 25416956]; STAM (BioGRID) [PMID 35271311]; SUV39H2 (IntAct/BioGRID) [PMID 23455924]; SYT17 (IntAct/BioGRID) [PMID 32296183]; TBC1D22B (IntAct/BioGRID) [PMID 32296183]; TBC1D7 (IntAct/BioGRID) [PMID 25416956, 32296183]; TCAP (IntAct/BioGRID) [PMID 32296183]; TCF19 (IntAct/BioGRID) [PMID 32296183]; TEKT4 (IntAct/BioGRID) [PMID 32296183].
BLZF1 interacts with TMED10 (BioGRID) [PMID 33961781, 35271311]; TMED3 (IntAct/BioGRID) [PMID 26186194, 28514442, 33961781]; TMED7 (BioGRID) [PMID 33961781]; TMEM17 (IntAct/BioGRID) [PMID 26638075]; TNKS (IntAct/BioGRID) [PMID 21478859, 26186194, 28514442, 33961781]; TNS2 (IntAct/BioGRID) [PMID 32296183]; TRAPPC2L (IntAct/BioGRID) [PMID 25416956, 32296183]; TRIM59 (IntAct/BioGRID) [PMID 32296183]; TSC22D4 (BioGRID) [PMID 25416956]; TSTD2 (IntAct/BioGRID) [PMID 32296183]; TTC23 (IntAct/BioGRID) [PMID 32296183]; TXNDC5 (BioGRID) [PMID 25416956]; UBQLN1 (IntAct) [PMID 32814053]; USHBP1 (IntAct/BioGRID) [PMID 32296183]; VPS28 (IntAct/BioGRID) [PMID 25416956, 26871637]; XPO1 (BioGRID) [PMID 26673895]; XRCC5 (HPRD) [PMID 11739746]; ZBTB16 (IntAct/BioGRID) [PMID 32296183]; ZBTB24 (IntAct/BioGRID) [PMID 25416956, 31515488, 32296183]; ZGPAT (IntAct/BioGRID) [PMID 25416956, 26871637]; ZIC1 (IntAct) [PMID 32296183]; ZIM2 (IntAct) [PMID 32296183]; ZMAT1 (BioGRID) [PMID 25416956]; ZNF124 (IntAct/BioGRID) [PMID 32296183]; ZNF410 (IntAct/BioGRID) [PMID 20211142, 25416956, 32296183].
BLZF1 interacts with ZNF417 (IntAct) [PMID 32296183]; ZNF688 (BioGRID) [PMID 26871637]; ZNF76 (IntAct/BioGRID) [PMID 32296183]; ZNF785 (BioGRID) [PMID 26871637]; ZZZ3 (IntAct/BioGRID) [PMID 20211142].
BLZF1 is in a complex with GORASP2 (IntAct) [PMID 14681455, 16489344, 29225785].